positive regulation of protein import (GO:1904591)
Rattus norvegicus, miEAA, GO Annotations indirect mature

microRNAs (1):
rno-miR-195-5p
